microRNA set: TCAF1
Species: Homo sapiens
Database: miEAA, NPInter mature

microRNAs (2):
- hsa-miR-378a-5p
- hsa-miR-877-3p
